Organism: Homo sapiens
Source: Probes & Drugs

Targets (4):
- DRD1 (dopamine receptor D1): biochemical pActivity 6.6
- DRD2 (dopamine receptor D2): cellular pActivity 6.58
- DRD3 (dopamine receptor D3): cellular pActivity 6.48
- DRD4 (dopamine receptor D4): cellular pActivity 8.42

Compound: PD089885
